Act5C (Actin 5C)
Drosophila melanogaster, TransmiR v3, ChIP-seq

Level 1: binding at a predicted promoter (71):
dme-bantam, dme-mir-10, dme-mir-1013, dme-mir-10404, dme-mir-11, dme-mir-12, dme-mir-13b-2, dme-mir-14, dme-mir-184, dme-mir-2282, dme-mir-2283, dme-mir-2489, dme-mir-2492, dme-mir-2493, dme-mir-2500, dme-mir-263a, dme-mir-275, dme-mir-276a, dme-mir-277, dme-mir-279, dme-mir-281-1, dme-mir-281-2, dme-mir-283, dme-mir-2b-1, dme-mir-303,
dme-mir-304, dme-mir-305, dme-mir-306, dme-mir-308, dme-mir-317, dme-mir-33, dme-mir-34, dme-mir-3643, dme-mir-3644, dme-mir-4910, dme-mir-4913, dme-mir-4943, dme-mir-4944, dme-mir-4951, dme-mir-4953, dme-mir-4956, dme-mir-4957, dme-mir-4958, dme-mir-4962, dme-mir-4964, dme-mir-4967, dme-mir-4968, dme-mir-4970, dme-mir-4972, dme-mir-4975,
dme-mir-4977, dme-mir-4978, dme-mir-79, dme-mir-8, dme-mir-92a, dme-mir-92b, dme-mir-9370, dme-mir-9372, dme-mir-9374, dme-mir-9377, dme-mir-9384, dme-mir-9388, dme-mir-967, dme-mir-980, dme-mir-982, dme-mir-996, dme-mir-997, dme-mir-998, dme-mir-9b, dme-mir-9c, dme-mir-iab-4
